DCUN1D4
Homo sapiens, miEAA, miRTarBase mature

microRNAs (4):
- hsa-miR-17-5p
- hsa-miR-375-3p
- hsa-miR-27b-3p
- hsa-miR-27a-3p
